Regulator (lncRNA or gene): CASC2 (cancer susceptibility 2)
Species: Homo sapiens
Database: LncTarD

Positively regulated targets (17):
- APC (APC regulator of Wnt signaling pathway): Non-hodgkin lymphoma, ceRNA(miR-155-5p), cell proliferation(+);cell migration(+);cell invasion(+);apoptosis process(-); PMID 33283723
- CDH1 (cadherin 1): Papillary thyroid carcinoma, epithelial to mesenchymal transition(+); PMID 30175973
- CDK19 (cyclin dependent kinase 19): Breast cancer, ceRNA(miR-18a-5p), chemoresistance(+); PMID 31352515
- EIF2AK3 (eukaryotic translation initiation factor 2 alpha kinase 3): Lung cancer, cell survival(+);apoptosis process(-);radiosensitivity(-); PMID 33062578
- FBXL3 (F-box and leucine rich repeat protein 3): Hemangioma, ceRNA(miR-18a-5p), cell proliferation(-);colony formation(-);cell growth(-); PMID 32138500
- FBXW7 (F-box and WD repeat domain containing 7): Hepatocellular carcinoma, ceRNA(miR-367), epithelial to mesenchymal transition(-);cell metastasis(-); PMID 28716020
- KANK1 (KN motif and ankyrin repeat domains 1): Oral squamous cell carcinoma, ceRNA(miR-31-5p), chemosensitivity(+);apoptosis process(+); PMID 32787433
- MTOR (mechanistic target of rapamycin kinase): Malignant glioma, ceRNA(miR-193a-5p), chemoresistance(+);cytotoxicity(+);cell autophagy(-); PMID 29136760
- MUC6 (mucin 6, oligomeric mucus/gel-forming (gene/pseudogene)): Pancreatic cancer, ceRNA(miR-24), cell proliferation(-);colony formation(-);cell migration(-);cell invasion(-);apoptosis process(+); PMID 31894271
- PIAS3 (protein inhibitor of activated STAT 3): Colorectal cancer, ceRNA(miR-18a), cell proliferation(-);cell growth(-); PMID 27198161
- PLXNC1 (plexin C1): Melanoma, ceRNA(miR-181a), tumorigenesis(-); PMID 29514220
- PTEN (phosphatase and tensin homolog): Malignant glioma, ceRNA(miR-181a), chemoresistance(-);cell growth(-); Cervical cancer, ceRNA(miR-21), chemosensitivity(+); Esophagus squamous cell carcinoma, ceRNA(miR-18a-5p), tumorigenesis(-);cell proliferation(-);cell invasion(-);apoptosis process(+); Pancreatic cancer, cell growth(-);apoptosis process(+); Pancreatic cancer, ceRNA(miR-21), cell metastasis(-);cell migration(-);cell invasion(-); PMID 28121023, 28495512, 28964779, 30223861, 32104955, 30675129
- RASSF6 (Ras association domain family member 6): Osteosarcoma, cell proliferation(-);colony formation(-);cell invasion(-); PMID 29194827
- RBBP8 (RB binding protein 8, endonuclease): Nasopharynx carcinoma, ceRNA(miR-18a-5p), cell proliferation(+);apoptosis process(-); PMID 30569153
- SOCS2 (suppressor of cytokine signaling 2): Kidney disease, ceRNA(miR-144), apoptosis process(+);inflammatory response(+);fibrotic(+); PMID 33227790
- STAT3 (signal transducer and activator of transcription 3): Colorectal cancer, cell proliferation(-);cell growth(-); PMID 27198161
- TIMP3 (TIMP metallopeptidase inhibitor 3): Kidney disease, ceRNA(miR-135a-5p), cell proliferation(-);inflammatory response(-);fibrotic(-); PMID 34446088

Negatively regulated targets (26):
- MAPK8 (mitogen-activated protein kinase 8): Gastric cancer, cell proliferation(-);MAPK signaling pathway(-); PMID 27648142
- MIR214 (microRNA 214): Colon cancer, sponge, apoptosis process(-);cell autophagy(-); PMID 32655801
- MIR21 (microRNA 21): Oral squamous cell carcinoma, cancer recurrence(-); PMID 30467776
- HNRNPD (heterogeneous nuclear ribonucleoprotein D): Colorectal cancer, interact with protein, apoptosis process(+); PMID 30681073
- AKT1 (AKT serine/threonine kinase 1): Papillary thyroid carcinoma, cell growth(-); PMID 30609134
- miR-181a: Osteosarcoma, cell growth(-);cell invasion(-); Malignant glioma, sponge, chemoresistance(-);cell growth(-); PMID 29194827, 28121023
- MIR133B (microRNA 133b): Kidney disease, cell proliferation(-);extracellular matrix accumulation(-);oxidative stress(-); PMID 32016985
- MIR19A (microRNA 19a): Gastric cancer, sponse, chemoresistance(+); PMID 30372881
- BCL2 (BCL2 apoptosis regulator): Colorectal cancer, apoptosis process(+);cell viability(-); Colorectal cancer, apoptosis process(+); PMID 31173223, 30681073
- MAPK1 (mitogen-activated protein kinase 1): Gastric cancer, cell proliferation(-);MAPK signaling pathway(-); PMID 27648142
- MAPK3 (mitogen-activated protein kinase 3): Gastric cancer, cell proliferation(-);MAPK signaling pathway(-); Papillary thyroid carcinoma, cell growth(-); PMID 27648142, 30609134
- SOX4 (SRY-box transcription factor 4): Lung adenocarcinoma, epithelial to mesenchymal transition(-);cell metastasis(-); PMID 29131257
- EIF4A3 (eukaryotic translation initiation factor 4A3): Epithelial ovarian cancer, interact with protein, chemosensitivity(+);cancer progression(-); PMID 29571014
- CDH2 (cadherin 2): Papillary thyroid carcinoma, epithelial to mesenchymal transition(+); PMID 30175973
- miR<U+2011>155: Kidney injury, sponge, cell injury(-);cell viability(+);inflammatory response(-); PMID 32323747
- MIR221 (microRNA 221): Hepatocellular carcinoma, sponge, chemoresistance(+); PMID 34907642
- miR-21-5p: Malignant glioma, sponge, tumor-suppressive function(-); PMID 25446261
- MIR183 (microRNA 183): Hepatocellular carcinoma, sponge, cell viability(+);cell migration(+);cell invasion(+);colony formation(+);WNT/beta-catenin signaling pathway(+); PMID 31538425
- miR-24-3p: Hepatocellular carcinoma, cell viability(-);apoptosis process(+); PMID 29091305
- CDK1 (cyclin dependent kinase 1): Oral squamous cell carcinoma, cell proliferation(+);cell migration(+);cell invasion(+); PMID 31210307
- TRIM16 (tripartite motif containing 16): Colon cancer, cell viability(-);apoptosis process(-);cell autophagy(-); PMID 32655801
- ZEB1 (zinc finger E-box binding homeobox 1): Papillary thyroid carcinoma, epithelial to mesenchymal transition(+); PMID 30175973
- miR-362-5p: Hepatocellular carcinoma, sponge, NF-kB signaling pathway(-);tumorigenesis(-); PMID 29319182
- miR-24: Hepatocellular carcinoma, sponge, chemoresistance(+); PMID 34907642
- CTNNB1 (catenin beta 1): Urinary bladder cancer, cell proliferation(-);cell metastasis(-);WNT/beta-catenin signaling pathway(-);apoptosis process(+); PMID 28199978
- IL17A (interleukin 17A): Rheumatoid arthritis, sponge, apoptosis process(-); PMID 32186765
